Organism: Mus musculus
Source: CellMarker 2.0
Tissue: Lung
Condition: normal

Marker genes (1):
- Ldhb (lactate dehydrogenase B): experiment (PMID 33531375)

Cell type: Non-neuroendocrine cell, Lung
Papers: Fragmentation of Small-Cell Lung Cancer Regulatory States in Heterotypic Microenvironments. Cancer research 2021 (PMID 33531375)
